Organism: Sus scrofa
Source: Gene Ontology annotations
Aspect: molecular function
Evidence codes: IEA electronic annotation

Genes annotated directly: enables, IEA (5):
ATP13A1, ATP13A2, ATP13A3, ATP13A4, ATP13A5

Further genes annotated to more specific terms (19):
ATP12A ATP1A1 ATP1A2 ATP1A3 ATP1A4 ATP1B1 ATP2A1 ATP2A2 ATP2A3 ATP2B1 ATP2B2 ATP2B3 ATP2B4 ATP2C1 ATP2C2 ATP4A ATP7A ATP7B TMEM94

GO term: P-type transmembrane transporter activity
Primary active transporter that auto-phosphorylates (hence P) at a key conserved aspartate residue, generating a conformational change that allows transport of the substrate. Hydrolysis of the phosphorylated Asp residue, catalyzed by the actuator (A) domain, results in another state with occluded substrates. Upon dissociation of Mg2+ and Pi, the enzyme reverts to the initial state, in which the counter-transported substrate is released into the cytosol.
Identifier: GO:0140358
Synonyms: E1-E2 ATPase; P-type ATPase
Parent terms: is a ATPase-coupled transmembrane transporter activity
Child terms with annotated genes: P-type ion transporter activity (23)
